Gene list: PMC2763133-729876.f1.xls-combo Up 2-Gene Symbol
Species: Homo sapiens
Database: Enrichr library Rummagene signatures
Study: PMC2763133
Set type: gene sets mined from supplementary tables of open-access papers
Resource: https://rummagene.com/

Labelled up (180):
CNNM1, MTAP, IFNA7, ABCA1, ABHD2, SLC11A1, RPL37AP8, DRD5, PPP3CC, THBS1, IFNA4, MPZ, APOC1, SMARCA2, RPL27A, BGN, CEACAM7, EIF5B, PSG9, MYO5C, AFF1, PTGS1, ATOSB, RPL37A, LCN2,
OASL, TSKS, CYP2C9, LIF, PDE2A, NRCAM, SEC24D, PSG1, PSG6, SPTLC2, TAS2R16, GPC1, ANGPTL4, IFNA10, TNK1, PSG7, TNP1, CYP2A6, ZYX, SPAM1, ALDH1B1, IFNA2, BLTP3B, CAPN2, IFNA14,
FOXO1, GGTLC2, PMEPA1, IFNA17, CDH10, TBXA2R, DAO, IFNA5, SQSTM1, MYBPC1, KLF4, EGR1, SLC28A3, FEZ2, RAB2A, GABRR2, FGFR2, TIE1, PEG3, IFNA6, NDRG4, NR1H3, RHEB, ATP8B1, COL5A2,
ELOVL4, EFNB2, MCL1, S100A2, MINDY2, TNFRSF12A, IFNA8, INHBA, SHANK2, SET, SCN10A, CORO2B, CR1L, FMOD, PGK1, CYP2C19, HSP90B1, PSG3, NTRK2, AKAP12, CEACAM6, RPL38, GGT2P, NEUROD2, PHACTR1,
GGTLC1, MPP3, CPA4, TXN, PSG4, GGT3P, JUN, TM6SF1, GRSF1, PLA2G5, ZNF287, ACRV1, CEACAM1, CYP2A13, IFNA16, GDNF, HMGA1, G3BP1, KLK1, TRPV4, HECW1, TIMP3, PPFIBP1, HSP90B2P, CTNNA1,
GNE, CYP2A7, DAG1, FBRS, SLC22A4, PDLIM4, CD248, KCNJ10, AGTR1, FYB1, GEM, CYP1A2, MYCN, PNO1, IL1B, CEACAM5, CYP2C18, MAP3K3, SETSIP, GP1BA, GGTLC3, ITGA3, PLS1, PRSS22, IFNA13,
PDK4, OR10C1, CTSV, ART1, TACR1, TAAR2, EIF4B, IFNA21, MPZL1, GGT1, ST3GAL1, PSMB2, CR1, GLRX3, CSN2, MYL4, AP3B2, PSG8, LAMA4, TCTN2, RNF17, PPP1R8, ERAP1, IFNA1, CTSL,
APOE, RARA, SPAG8, LDLR, COL6A2
